Gene list: hmox1
Species: Homo sapiens
Database: Harmonizome dataset GeneRIF Biological Term Annotations
Description: heme oxygenase 1. Heme oxygenase, an essential enzyme in heme catabolism, cleaves heme to form biliverdin, which is subsequently converted to bilirubin by biliverdin reductase, and carbon monoxide, a putative neurotransmitter. Heme oxygenase activity is induced by its substrate heme and by various nonheme substances. Heme oxygenase occurs as 2 isozymes, an inducible heme oxygenase-1 and a constitutive heme oxygenase-2. HMOX1 and HMOX2 belong to the heme oxygenase family. [provided by RefSeq, Jul 2008] (NCBI Entrez Gene Database, 3162)
Set type: biological term
Association: gene-biological term associations from literature-supported statements describing functions of genes
Measurement: association by literature curation

Genes (25):
SREBF1, HMOX2, MIR378A, HP, TNF, ANXA11, TP53, IL10, TGFB2, UGT1A1, HIF1A, TGFB1, BCAS3, MIR122, MIR196A1, GSTP1, HSPA1A, NFE2L2, BACH1, SRXN1, TFAP2D, HMOX1, GSTM2, CAT, MAPK1
